Organism: Homo sapiens
Source: Enrichr library Tabula Sapiens
Set type: marker genes of a cell type
Resource: https://tabula-sapiens-portal.ds.czbiohub.org/

Genes (100):
- ACTG1 (actin gamma 1)
- AKR1B1 (aldo-keto reductase family 1 member B)
- B2M (beta-2-microglobulin)
- CALM1 (calmodulin 1)
- CD24 (CD24 molecule)
- CD81 (CD81 molecule)
- CD9 (CD9 molecule)
- CLU (clusterin)
- COX7C (cytochrome c oxidase subunit 7C)
- EEF1A1 (eukaryotic translation elongation factor 1 alpha 1)
- EIF1 (eukaryotic translation initiation factor 1)
- FAU (FAU ubiquitin like and ribosomal protein S30 fusion)
- FDX1 (ferredoxin 1)
- FTH1 (ferritin heavy chain 1)
- FTL (ferritin light chain)
- GAPDH (glyceraldehyde-3-phosphate dehydrogenase)
- GSTM3 (glutathione S-transferase mu 3)
- GSTP1 (glutathione S-transferase pi 1)
- HSP90AB1 (heat shock protein 90 alpha family class B member 1)
- LAPTM4A (lysosomal protein transmembrane 4 alpha)
- MT-ATP6 (mitochondrially encoded ATP synthase 6)
- MT-CO1 (mitochondrially encoded cytochrome c oxidase I)
- MT-CO2 (mitochondrially encoded cytochrome c oxidase II)
- MT-CO3 (mitochondrially encoded cytochrome c oxidase III)
- MT-CYB (mitochondrially encoded cytochrome b)
- MT-ND1 (mitochondrially encoded NADH dehydrogenase 1)
- MT-ND3 (mitochondrially encoded NADH dehydrogenase 3)
- MT-ND4 (mitochondrially encoded NADH dehydrogenase 4)
- MT1E (metallothionein 1E)
- MT2A (metallothionein 2A)
- NACA (nascent polypeptide associated complex subunit alpha)
- NUPR1 (nuclear protein 1, transcriptional regulator)
- PDK4 (pyruvate dehydrogenase kinase 4)
- PGC (progastricsin)
- PRPS2 (phosphoribosyl pyrophosphate synthetase 2)
- PTMA (prothymosin alpha)
- RPL10A (ribosomal protein L10a)
- RPL11 (ribosomal protein L11)
- RPL12 (ribosomal protein L12)
- RPL13A (ribosomal protein L13a)
- RPL14 (ribosomal protein L14)
- RPL15 (ribosomal protein L15)
- RPL18 (ribosomal protein L18)
- RPL18A (ribosomal protein L18a)
- RPL19 (ribosomal protein L19)
- RPL21 (ribosomal protein L21)
- RPL23A (ribosomal protein L23a)
- RPL26 (ribosomal protein L26)
- RPL28 (ribosomal protein L28)
- RPL29 (ribosomal protein L29)
- RPL3 (ribosomal protein L3)
- RPL30 (ribosomal protein L30)
- RPL32 (ribosomal protein L32)
- RPL34 (ribosomal protein L34)
- RPL35 (ribosomal protein L35)
- RPL35A (ribosomal protein L35a)
- RPL36 (ribosomal protein L36)
- RPL36AL (ribosomal protein L36a like)
- RPL37 (ribosomal protein L37)
- RPL37A (ribosomal protein L37a)
- RPL39 (ribosomal protein L39)
- RPL41 (ribosomal protein L41)
- RPL5 (ribosomal protein L5)
- RPL6 (ribosomal protein L6)
- RPL7A (ribosomal protein L7a)
- RPL8 (ribosomal protein L8)
- RPL9 (ribosomal protein L9)
- RPLP0 (ribosomal protein lateral stalk subunit P0)
- RPLP1 (ribosomal protein lateral stalk subunit P1)
- RPLP2 (ribosomal protein lateral stalk subunit P2)
- RPS13 (ribosomal protein S13)
- RPS14 (ribosomal protein S14)
- RPS15 (ribosomal protein S15)
- RPS15A (ribosomal protein S15a)
- RPS16 (ribosomal protein S16)
- RPS18 (ribosomal protein S18)
- RPS19 (ribosomal protein S19)
- RPS2 (ribosomal protein S2)
- RPS21 (ribosomal protein S21)
- RPS23 (ribosomal protein S23)
- RPS24 (ribosomal protein S24)
- RPS25 (ribosomal protein S25)
- RPS27 (ribosomal protein S27)
- RPS27A (ribosomal protein S27a)
- RPS28 (ribosomal protein S28)
- RPS29 (ribosomal protein S29)
- RPS3 (ribosomal protein S3)
- RPS3A (ribosomal protein S3A)
- RPS4X (ribosomal protein S4 X-linked)
- RPS5 (ribosomal protein S5)
- RPS6 (ribosomal protein S6)
- RPS7 (ribosomal protein S7)
- RPS8 (ribosomal protein S8)
- RPS9 (ribosomal protein S9)
- SEMG1 (semenogelin 1)
- SEMG2 (semenogelin 2)
- SERF2 (small EDRK-rich factor 2)
- TMSB4X (thymosin beta 4 X-linked)
- TPT1 (tumor protein, translationally-controlled 1)
- UBA52 (ubiquitin A-52 residue ribosomal protein fusion product 1)

Gene set: Prostate-epithelial Cell
